Ttf1 (transcription termination factor, RNA polymerase I)
Mus musculus, TransmiR v3, ChIP-seq

Level 1: binding at a predicted promoter (62):
mmu-mir-7048, mmu-mir-8100, mmu-mir-3101, mmu-mir-6352, mmu-mir-762, mmu-mir-546, mmu-mir-3089, mmu-mir-101c, mmu-mir-1962, mmu-mir-8109, mmu-mir-30c-1, mmu-let-7e, mmu-mir-8107, mmu-mir-6236, mmu-mir-7085, mmu-mir-12202, mmu-mir-7682, mmu-mir-3965, mmu-mir-27b, mmu-mir-29b-1, mmu-mir-7659, mmu-mir-30e, mmu-mir-1251, mmu-mir-7653, mmu-mir-99b,
mmu-mir-128-1, mmu-mir-6933, mmu-mir-7044, mmu-mir-7219, mmu-mir-6999, mmu-mir-6418, mmu-mir-6951, mmu-mir-12201, mmu-mir-29a, mmu-mir-125a, mmu-mir-30a, mmu-mir-138-2, mmu-mir-23b, mmu-mir-7073, mmu-mir-350, mmu-mir-3099, mmu-mir-92b, mmu-mir-26a-2, mmu-mir-6926, mmu-mir-24-1, mmu-mir-688, mmu-mir-692-1, mmu-mir-3076, mmu-mir-6940, mmu-mir-5621,
mmu-mir-1953, mmu-mir-6988, mmu-mir-691, mmu-mir-378c, mmu-mir-7116, mmu-mir-7657, mmu-mir-1191b, mmu-mir-12185, mmu-mir-702, mmu-mir-3112, mmu-mir-1929, mmu-mir-7065

Level 2: binding at a promoter supported by high-throughput data (70):
mmu-mir-704 mmu-mir-2139 mmu-mir-3057 mmu-mir-1192 mmu-mir-301a mmu-mir-7674 mmu-mir-425 mmu-mir-719 mmu-mir-7024 mmu-mir-5107 mmu-mir-3091 mmu-let-7d mmu-mir-6916 mmu-let-7f-1 mmu-mir-30d mmu-mir-331 mmu-mir-6897 mmu-mir-130a mmu-mir-678 mmu-mir-6407 mmu-mir-1291 mmu-mir-107 mmu-mir-7054 mmu-let-7a-1 mmu-mir-5133
mmu-mir-6967-2 mmu-mir-6968 mmu-mir-6954 mmu-mir-1958 mmu-mir-6910 mmu-mir-7036a mmu-mir-7089 mmu-mir-3084-1 mmu-mir-707 mmu-mir-1b mmu-mir-5113 mmu-mir-7670 mmu-mir-5619 mmu-mir-3069 mmu-mir-3064 mmu-mir-5125 mmu-mir-7046 mmu-mir-6984 mmu-mir-7238 mmu-mir-877 mmu-mir-6241 mmu-mir-5625 mmu-mir-709 mmu-mir-190a mmu-mir-7115
mmu-mir-1951 mmu-mir-6917 mmu-mir-7053 mmu-mir-1964 mmu-mir-6541 mmu-mir-22 mmu-mir-207 mmu-mir-8098 mmu-mir-343 mmu-mir-191 mmu-mir-7067 mmu-mir-3104 mmu-mir-6929 mmu-mir-1199 mmu-mir-6958 mmu-mir-6990 mmu-mir-103-1 mmu-mir-6967-1 mmu-mir-6398 mmu-mir-6907
